Organism: Xenopus laevis
Source: Alliance of Genome Resources disease annotations
Evidence codes: IEA electronic annotation

Associated genes (2):
- itga7.S (integrin subunit alpha 7 S homeolog): implicated via orthology, IEA based on ITGA7 (Hsa)
- itga7.L (integrin subunit alpha 7 L homeolog): implicated via orthology, IEA based on ITGA7 (Hsa)

Disease: congenital muscular dystrophy due to integrin alpha-7 deficiency
A congenital muscular dystrophy characterized by autosomal recessive inheritance that has material basis in compound heterozygous mutation in the ITGA7 gene on chromosome 12q13.
Identifier: DOID:0110639
Synonyms: congenital muscular dystrophy due to ITGA7 deficiency; congenital muscular dystrophy, ITGA7-related; congenital muscular dystrophy with integrin alpha-7 deficiency; congenital muscular dystrophy with ITGA7 deficiency; congenital myopathy due to Integrin Alpha-7 deficiency
Parent terms: is a congenital muscular dystrophy; is a autosomal recessive disease
